GO term: pyrimidine ribonucleoside monophosphate metabolic process
Species: Danio rerio
Database: Gene Ontology annotations
Description: The chemical reactions and pathways involving pyrimidine ribonucleoside monophosphate, a compound consisting of a pyrimidine base linked to a ribose sugar esterified with phosphate on the sugar.
Identifier: GO:0009173
Synonyms: pyrimidine ribonucleoside monophosphate metabolism
Parent terms: is a pyrimidine nucleoside monophosphate metabolic process
Child terms with annotated genes: pyrimidine ribonucleoside monophosphate biosynthetic process (9); CMP metabolic process (3); UMP metabolic process (9)
Aspect: biological process
Evidence codes: IEA electronic annotation

Genes annotated directly (2):
- cdaa (cytidine deaminase a): involved in, IEA
- zgc:103586 (zgc:103586): involved in, IEA

Further genes annotated to more specific terms (9):
uck2b, upp1, uckl1b, uck1, cad, umps, si:ch211-243j20.2, uck2a, uckl1a
